# cfa-miR-8876

Organism: Canis lupus familiaris
Source: miRDB v6.0
Method: targets predicted by MirTarget, scored from 50 to 100; a score above 80 is most likely real

Predicted targets, score 80 to 90 (17):
STX16, CRBN, RBM39, PDP2, ATG14, LACC1, GOLT1B, UHMK1, MORF4L2, DCUN1D1, LOC100687367, CDK14, DCAF1, TFCP2L1, DIPK1A, ASB8, SHISA9

Predicted targets, score 90 to 100 (7):
ARRDC3, CHODL, CLEC5A, FSCN3, RAD54L2, RMND5A, SLITRK4

Transcript models since retired from RefSeq, score 80 or more (21):
XM_003639756, XM_005621916, XM_005628493, XM_005628495, XM_005632486, XM_005633838, XM_005633839, XM_005633914, XM_005636912, XM_005636914, XM_005636915, XM_005641892, XM_014106255, XM_014106856, XM_014108405, XM_014109866, XM_014110429, XM_014117996, XM_014118946, XM_014119232, XM_014119233
